Right Ventricular Hypertrophy
Homo sapiens, Enrichr library DisGeNET

Set type: genes associated with a disease
Resource: https://www.disgenet.org

Genes (47):
- ACE (angiotensin I converting enzyme)
- AGT (angiotensinogen)
- AGTR1 (angiotensin II receptor type 1)
- BMPR2 (bone morphogenetic protein receptor type 2)
- CDKN1A (cyclin dependent kinase inhibitor 1A)
- COPD (Pulmonary disease, chronic obstructive, severe early-onset)
- ELN (elastin)
- EZH2 (enhancer of zeste 2 polycomb repressive complex 2 subunit)
- GRK2 (G protein-coupled receptor kinase 2)
- HEXIM1 (HEXIM P-TEFb complex subunit 1)
- HMOX1 (heme oxygenase 1)
- IFNA1 (interferon alpha 1)
- IFNA13 (interferon alpha 13)
- IL13 (interleukin 13)
- IL4 (interleukin 4)
- KEAP1 (kelch like ECH associated protein 1)
- KLF4 (KLF transcription factor 4)
- MCAT (malonyl-CoA-acyl carrier protein transacylase)
- MCPH1 (microcephalin 1)
- MIR199A1 (microRNA 199a-1)
- MIR199A2 (microRNA 199a-2)
- NFE2L2 (NFE2 like bZIP transcription factor 2)
- NIPBL (NIPBL cohesin loading factor)
- NONO (non-POU domain containing octamer binding)
- NOS3 (nitric oxide synthase 3)
- NOTCH1 (notch receptor 1)
- NOTCH3 (notch receptor 3)
- NOX4 (NADPH oxidase 4)
- NPS (neuropeptide S)
- PDE5A (phosphodiesterase 5A)
- PPARG (peroxisome proliferator activated receptor gamma)
- PPIA (peptidylprolyl isomerase A)
- PRKAG2 (protein kinase AMP-activated non-catalytic subunit gamma 2)
- PTEN (phosphatase and tensin homolog)
- PTPN11 (protein tyrosine phosphatase non-receptor type 11)
- REN (renin)
- RYR2 (ryanodine receptor 2)
- SGCG (sarcoglycan gamma)
- SLC16A1 (solute carrier family 16 member 1)
- STAMBP (STAM binding protein)
- TEK (TEK receptor tyrosine kinase)
- TGFA (transforming growth factor alpha)
- TGFB1 (transforming growth factor beta 1)
- TLR4 (toll like receptor 4)
- TNC (tenascin C)
- VIPAS39 (VPS33B interacting protein, apical-basolateral polarity regulator, spe-39 homolog)
- VPS33B (VPS33B late endosome and lysosome associated)
